Organism: Gallus gallus
Source: Gene Ontology annotations
Aspect: molecular function
Evidence codes: IEA electronic annotation

Genes annotated directly (3):
- STK39 (serine/threonine kinase 39): enables, IEA
- A0A8V0ZX85: enables, IEA
- FXYD6: enables, IEA

Further genes annotated to more specific terms (93):
- KCNB1
- YWHAE (tyrosine 3-monooxygenase/tryptophan 5-monooxygenase activation protein epsilon)
- KCNE5
- STOML1 (stomatin like 1)
- ANO9 (anoctamin 9)
- CACNB4
- RRAD
- YWHAH (tyrosine 3-monooxygenase/tryptophan 5-monooxygenase activation protein eta)
- CABP2 (calcium binding protein 2)
- GRM3 (glutamate metabotropic receptor 3)
- KCNS1
- KCNMB1
- FHL1 (four and a half LIM domains 1)
- FGF12 (fibroblast growth factor 12)
- TMC7
- KCNG2
- KCNV2
- WNK2 (WNK lysine deficient protein kinase 2)
- PTPN3 (protein tyrosine phosphatase, non-receptor type 3)
- STIM1 (stromal interaction molecule 1)
- BSND (Bartter syndrome, infantile, with sensorineural deafness (Barttin))
- STOM (stomatin)
- DPP10 (dipeptidyl peptidase like 10)
- KCNE4
- KCNS2
- CHRNA7 (cholinergic receptor nicotinic alpha 7 subunit)
- LRRC26 (leucine rich repeat containing 26)
- GRM7 (glutamate metabotropic receptor 7)
- PRKCB (protein kinase C beta)
- PCSK9 (proprotein convertase subtilisin/kexin type 9)
- PACSIN3 (protein kinase C and casein kinase substrate in neurons 3)
- ATP2A2 (ATPase sarcoplasmic/endoplasmic reticulum Ca2+ transporting 2)
- LAMP1 (lysosomal associated membrane protein 1)
- A0A8V0YDX3
- KCNAB2
- KCNE2
- SCN3B
- REM1 (RRAD and GEM like GTPase 1)
- KCNIP3
- STAC (SH3 and cysteine rich domain)
- CFTR
- LOC107055327
- SLC30A1 (solute carrier family 30 member 1)
- SLC9A3R1
- TMEM168 (transmembrane protein 168)
- KCNIP2
- STIM2 (stromal interaction molecule 2)
- KCNS3
- A0A8V1A1B4
- WNK4 (WNK lysine deficient protein kinase 4)
- TSPAN13 (tetraspanin 13)
- KCNG4
- WNK1 (WNK lysine deficient protein kinase 1)
- ARPP19 (cAMP regulated phosphoprotein 19)
- KCNMB2
- KCNAB1
- CAV3 (caveolin 3)
- NEDD4L (NEDD4 like E3 ubiquitin protein ligase)
- LRRC52 (leucine rich repeat containing 52)
- ENSA (endosulfine alpha)
- SGK1 (serum/glucocorticoid regulated kinase 1)
- ITPR1 (inositol 1,4,5-trisphosphate receptor type 1)
- KCNE1
- RASA3 (RAS p21 protein activator 3)
- STX1A (syntaxin 1A)
- ATP2A3 (ATPase sarcoplasmic/endoplasmic reticulum Ca2+ transporting 3)
- LAMP2 (lysosomal associated membrane protein 2)
- CACNG1
- SCN4B
- KCNE3
- CAV1 (caveolin 1)
- COMMD1 (copper metabolism domain containing 1)
- SGK3 (serum/glucocorticoid regulated kinase family, member 3)
- KCNMB4
- SNTA1 (syntrophin alpha 1)
- GPD1L (glycerol-3-phosphate dehydrogenase 1 like)
- FGF13 (fibroblast growth factor 13)
- KCNIP4
- AKAP9 (A-kinase anchoring protein 9)
- KCNG3
- SCN1B
- NEDD4 (NEDD4 E3 ubiquitin protein ligase)
- TMPRSS3 (transmembrane serine protease 3)
- KCNB2
- CALM1 (calmodulin 1)
- CABP4 (calcium binding protein 4)
- DLG1 (discs large MAGUK scaffold protein 1)
- CACNG4
- LRRC55 (leucine rich repeat containing 55)
- SPINK5 (serine peptidase inhibitor, Kazal type 5)
- KCNF1
- KCNG1
- CABP1 (calcium binding protein 1)

GO term: ion channel regulator activity
Modulates the activity of a channel via direct interaction with it. A channel catalyzes energy-independent facilitated diffusion, mediated by passage of a solute through a transmembrane aqueous pore or channel.
Identifier: GO:0099106
Parent terms: is a channel regulator activity
Child terms with annotated genes: calcium channel regulator activity (25); ion channel inhibitor activity (23); potassium channel regulator activity (44); sodium channel regulator activity (18); chloride channel regulator activity (5)
